# Basophil, Blood, Chronic Myeloid Leukemia

Organism: Homo sapiens
Source: CellMarker 2.0
Tissue: Blood
Condition: Chronic Myeloid Leukemia

Marker genes (1):
- SMAD1 (SMAD family member 1): reported as BSP1; experiment (PMID 1971264)

Cell Ontology: CL:0000767
Papers: Further characterization of surface membrane structures expressed on human basophils and mast cells. International archives of allergy and applied immunology 1990 (PMID 1971264)
